AP-2 adaptor complex
Xenopus laevis, Gene Ontology annotations

A heterotetrameric AP-type membrane coat adaptor complex that consists of alpha, beta2, mu2 and sigma2 subunits, and links clathrin to the membrane surface of a vesicle, and the cargo receptors during receptor/clathrin mediated endocytosis. Vesicles with AP-2-containing coats are normally found primarily near the plasma membrane, on endocytic vesicles. In at least humans, the AP-2 complex can be heterogeneric due to the existence of multiple subunit isoforms encoded by different alpha genes (alphaA and alphaC).

Identifier: GO:0030122
Synonyms: HA2; HA2 clathrin adaptor
Parent terms: is a clathrin adaptor complex; is a plasma membrane protein complex; part of clathrin coat of endocytic vesicle; part of clathrin coat of coated pit
Aspect: cellular component
Evidence codes: IEA electronic annotation

Genes annotated directly (3):
- ap2s1.L (adaptor related protein complex 2 subunit sigma 1 L homeolog): part of, IEA
- ap2a2.L (adaptor related protein complex 2 subunit alpha 2 L homeolog): part of, IEA
- ap2a1.L (adaptor related protein complex 2 subunit alpha 1 L homeolog): part of, IEA
